head
Drosophila melanogaster, Alliance of Genome Resources curated wild-type expression

Anterior part of the organism, including mouthparts, some sensory structures and the brain.

Identifier: FBbt:00000004
Parent terms: is a tagma
Child terms with annotated genes: head segment (979); embryonic head (562); larval head (1455); adult head (5436); head sensillum (416); cephalic vascular rudiment (3); embryonic/larval esophageal visceral muscle (29)
Further genes annotated only to more specific terms: 6070

Genes expressed here (99):
- abd-A (abdominal A): (embryonic stage, in situ reporter) PMID:7909957
- alpha4GT1 (alpha1,4-galactosyltransferase 1): (adult stage, RT-PCR) PMID:15130086
- Aplip1 (APPL-interacting protein 1): (adult stage, northern) PMID:11912189
- Appl (beta amyloid protein precursor-like): (adult stage, transcript expression) PMID:2494667
- Arf6 (ADP ribosylation factor 6): (adult stage, northern) PMID:8063793
- arg (arginase): (adult stage, northern) PMID:10878001
- arm (armadillo): (adult stage, western) PMID:9635189
- Atg1 (Autophagy-related 1): (adult stage, northern) PMID:18636236
- Atpalpha (Na pump alpha subunit): (adult stage, northern) PMID:2540956
- be (ben): (embryonic stage 8, RNA in situ) PMID:8816799
- blp (black pearl): (adult stage, northern) PMID:11179663
- botv (brother of tout-velu): (adult stage, RT-PCR) PMID:11832488
- Buffy (buffy): (adult stage, RT-PCR) PMID:10801447
- Cbp46A (Calmodulin-binding protein 46A): (adult stage, transcript expression)
- CCAP-R (Crustacean cardioactive peptide receptor): (adult stage, northern) PMID:12646179
- CheA29a (Chemosensory protein A 29a): (adult stage, RNA in situ) PMID:11904775
- CheB42a (Chemosensory protein B 42a): (adult stage, RNA in situ) PMID:11904775
- Cpn (Calphotin): (adult stage, transcript expression) PMID:8434015
- cpo (couch potato): (adult stage, in situ reporter) PMID:1644278; (embryonic stage 16, in situ reporter) PMID:2558051
- croc (crocodile): (embryonic stage, in situ reporter) PMID:7489720
- ctp (cut up): (adult stage, northern) PMID:8628263
- cwo (clockwork orange): (adult stage, RT-PCR) PMID:22217096; (adult stage, western) PMID:27814361
- cyc (cycle): (adult stage, northern) PMID:9630224
- Cyp4d21 (Cytochrome P450 4d21): (adult stage, in situ reporter) PMID:18716335; (adult stage, immunohistochemistry) PMID:18716335
- Dap160 (Dynamin associated protein 160): (adult stage, western) PMID:15631619
- Debcl (Death executioner Bcl-2): (adult stage, RT-PCR) PMID:10801447
- Dll (Distal-less): (embryonic stage, in situ reporter) PMID:8824191; (embryonic stage, in situ reporter)
- dmGlut (Dietary and metabolic glutamate transporter): (embryonic stage, in situ reporter)
- dnt (doughnut on 2): (adult stage, northern) PMID:10231580
- dsx-c73A (doublesex cognate 73A): (embryonic stage 13, RNA in situ) PMID:18351665
- ems (empty spiracles): (embryonic stage 6, in situ reporter) PMID:11731230; (blastoderm stage, immunohistochemistry) PMID:2576012; 1 more
- en (engrailed): (embryonic stage 10, protein expression) PMID:1483381; (embryonic stage 12, protein expression) PMID:1483381; 12 more
- esg (escargot): (embryonic stage 14, RNA in situ) PMID:8375329; (embryonic stage 15, RNA in situ) PMID:8375329; 2 more
- Fas2 (Fasciclin 2): (embryonic stage 14, in situ reporter) PMID:2509189; (dorsal closure stage, in situ reporter) PMID:2509189; 6 more
- fd96Ca (forkhead domain 96Ca): (embryonic stage, transcript expression) PMID:1356269
- for (foraging): (adult stage, protein function) PMID:15271988
- fru (fruitless): (adult stage, northern) PMID:8978612
- Galphaq (G protein alpha subunit q): (adult stage, western) PMID:12040057
- Ggamma1 (G protein gamma subunit 1): (adult stage, RNA in situ) PMID:7958961
- Ggamma30A (G protein gamma subunit 30A): (adult stage, northern) PMID:10608815
- Gprk1 (G protein-coupled receptor kinase 1): (adult stage, western) PMID:19850026
- H (Hairless): (embryonic stage, transcript expression) PMID:1516831; (embryonic stage, RNA in situ) PMID:1516831
- HGTX (HGTX): (embryonic stage 11, RNA in situ) PMID:17070676
- hig (hikaru genki): (adult stage, transcript expression) PMID:8461133
- Hn (Henna): (adult stage, protein expression) PMID:1417795
- hry (hairy): (embryonic stage, in situ reporter) PMID:8223268
- iav (inactive): (larval stage, in situ reporter) PMID:32761438
- inaC (inactivation no afterpotential C): (adult stage, northern) PMID:2720775
- inaF-D (inaF-D): (adult stage, northern) PMID:10557345
- ine (inebriated): (embryonic stage 15, RNA in situ) PMID:8917579; (embryonic stage 17, RNA in situ) PMID:8917579; 3 more
- Ipp (Inositol polyphosphate 1-phosphatase): (adult stage, western) PMID:9655509; (adult stage, protein function) PMID:9655509
- Itpr (Inositol 1,4,5,-trisphosphate receptor): (embryonic stage 15, transcript expression) PMID:1338312; (adult stage, western) PMID:15189860
- kay (kayak): (embryonic stage 9, RNA in situ) PMID:2116361; (embryonic stage 11, RNA in situ) PMID:2116361; 2 more
- kek2 (kekkon 2): (embryonic stage, RNA in situ) PMID:8812109
- Khc (Kinesin heavy chain): (adult stage, northern) PMID:3126498
- Klp64D (Kinesin-like protein at 64D): (adult stage, northern) PMID:1924306
- Klp68D (Kinesin-like protein at 68D): (adult stage, northern) PMID:1924306
- l(2)gl (lethal (2) giant larvae): (adult stage, protein expression) PMID:12222562
- Lis-1 (Lissencephaly-1): (adult stage, northern) PMID:10737922
- lncRNA:mimi (mimi): (adult stage, transcript expression) PMID:36170367
- ltl (larval translucida): (embryonic stage 8, RNA in situ) PMID:8816799
- mod (modulo): (embryonic stage 12, protein expression) PMID:1425581; (embryonic stage 10, protein expression) PMID:1425581; 1 more
- morgue (modifier of rpr and grim, ubiquitously expressed): (adult stage, RT-PCR) PMID:12021772
- Nckx30C (Nckx30C): (adult stage, northern) PMID:10545508
- Ndae1 (Na[+]-driven anion exchanger 1): (adult stage, RT-PCR) PMID:10827195
- ninaC (neither inactivation nor afterpotential C): (adult stage, northern) PMID:2449973
- nonA (no on or off transient A): (adult stage, western) PMID:1740687
- nrv1 (nervana 1): (third instar - uncleared gut stage, western) PMID:7540667; (third instar larval stage L1, western) PMID:7540667; 41 more
- nrv2 (nervana 2): (pupal stage, western) PMID:7540667; (prepupal stage P1, western) PMID:7540667; 41 more
- oc (ocelliless): (embryonic stage, RNA in situ) PMID:1979296
- ort (ora transientless): (adult stage, transcript expression) PMID:12196539
- P32 (P32): (adult stage, western) PMID:22384382
- park (parkin): (adult stage, western) PMID:11173222
- Pkc98E (Protein C kinase 98E): (adult stage, northern) PMID:2720775
- Pkg21D (Protein kinase, cGMP-dependent at 21D): (adult stage, protein function) PMID:15271988
- Plc21C (Phospholipase C at 21C): (adult stage, northern) PMID:2061323
- pnr (pannier): (adult stage, in situ reporter) PMID:8824191; (pupal stage, in situ reporter) PMID:8824191
- Proc-R (Proctolin receptor): (adult stage, northern) PMID:12804582
- ptc (patched): (embryonic stage, transcript expression) PMID:2582494
- Reg-12: (adult stage, northern) PMID:8749395
- rst (roughest): (embryonic stage 6, RNA in situ) PMID:11684659; (embryonic stage 5, RNA in situ) PMID:11684659; 1 more
- sbb (scribbler): (adult stage, northern) PMID:10880478
- sbr (small bristles): (adult stage, transcript expression) PMID:26621383
- sdt (stardust): (adult stage, RT-PCR) PMID:20861315
- seq (sequoia): (adult stage, immunohistochemistry) PMID:11709187
- shi (shibire): (adult stage, western) PMID:15631619
- spz5 (spatzle 5): (embryonic stage, RNA in situ) PMID:19018662
- Start1 (Start1): (adult stage, RT-PCR) PMID:14745013
- stnB (stoned B): (adult stage, western) PMID:15631619
- Syn2 (Syntrophin-like 2): (adult stage, western) PMID:19836389
- tau (tau): (adult stage, western) PMID:11578871
- tim (timeless): (adult stage, nuclease protection assay) PMID:7481772
- trx (trithorax): (embryonic stage, northern) PMID:7924996
- tsh (teashirt): (embryonic stage, transcript expression) PMID:1360402
- Ubx (Ultrabithorax): (embryonic stage 12, in situ reporter) PMID:1680046; (embryonic stage 16, in situ reporter) PMID:1680046; 9 more
- vg (vestigial): (embryonic stage 14, RNA in situ) PMID:1752439; (embryonic stage 15, RNA in situ) PMID:1752439; 2 more
- Vha55 (Vacuolar H[+]-ATPase 55kD subunit): (adult stage, western) PMID:15607501
- w (white): (adult stage, transcript expression) PMID:2991082
- wg (wingless): (embryonic stage, protein expression) PMID:1483381
